WNT3 (Homo sapiens): relations recorded in curated interaction databases

WNT3 interacts with AFM (IntAct) [PMID 26902720]; ALG9 (BioGRID) [PMID 33961781]; FZD1 (HPRD) [PMID 10557084]; FZD7 (IntAct) [PMID 18313787, 21314951]; LRP6 (IntAct) [PMID 31036956]; MKRN2 (BioGRID) [PMID 32460013]; NEDD4L (BioGRID) [PMID 36597142]; SLC9A8 (BioGRID) [PMID 33961781]; WNT3A (IntAct/BioGRID) [PMID 26186194, 28514442, 33961781].